Organism: Sus scrofa
Source: Gene Ontology annotations
Aspect: biological process
Evidence codes: IEA electronic annotation

Genes annotated directly (2):
- TAF7 (TATA-box binding protein associated factor 7): involved in, IEA
- IL10 (interleukin 10): involved in, IEA

GO term: negative regulation of MHC class II biosynthetic process
Any process that stops, prevents, or reduces the frequency, rate or extent of the chemical reactions and pathways resulting in the formation of MHC class II.
Identifier: GO:0045347
Synonyms: down regulation of MHC class II biosynthetic process; down-regulation of MHC class II biosynthetic process; downregulation of MHC class II biosynthetic process; negative regulation of major histocompatibility complex class II biosynthesis; negative regulation of major histocompatibility complex class II biosynthetic process; negative regulation of MHC class II anabolism
Parent terms: is a negative regulation of macromolecule biosynthetic process; is a regulation of MHC class II biosynthetic process
Regulates: negatively regulates MHC class II biosynthetic process
